Organism: Homo sapiens
Source: miEAA, miRTarBase mature

microRNAs (9):
hsa-miR-124-3p, hsa-miR-548ar-3p, hsa-miR-548az-3p, hsa-miR-548a-3p, hsa-miR-6844, hsa-miR-548f-3p, hsa-miR-548e-3p, hsa-miR-5582-3p, hsa-miR-551b-5p

microRNA set: PECR
